Gene list: NLGN4Y-AS1
Species: Homo sapiens
Database: Enrichr library lncHUB lncRNA Co-Expression
Set type: genes whose expression correlates most with the named gene across public RNA-seq samples
Resource: https://amp.pharm.mssm.edu/lnchub/

Genes (100):
ALDOC, AMER2, APC2, ARMC12, ATP1B2, B3GAT1, BAALC, BAD, BTBD17, CACNG7, CERS1, CNRIP1, CRYBB3, CTNND2, DAW1, DCLK2, DDX3Y, DNER, DTNA, EIF1AY, ENHO, FAM181B, FAM219A, FEZ1, FXYD6,
GDF1, GDI1, HEPACAM, HEPN1, IFI27L2, IFITM10, KCNJ10, KDM5D, LASP1NB, LENG9, LHFPL4, LSAMP, LUZP2, MARCHF4, MIR9-1HG, MTSS2, NDRG2, NDUFA13, NIM1K, NKAIN4, NKX6-2, NLGN3, NLGN4Y, OR1D5, PCDHGA1,
PCDHGA10, PCDHGA11, PCDHGA12, PCDHGA2, PCDHGA3, PCDHGA4, PCDHGA5, PCDHGA6, PCDHGA7, PCDHGA8, PCDHGA9, PCDHGB1, PCDHGB2, PCDHGB3, PCDHGB4, PCDHGB5, PCDHGB6, PCDHGB7, PCDHGC3, PCDHGC4, PCDHGC5, PEA15, PHYHIPL, POU6F1, PPP2R2B,
RAB41, REEP2, RFTN2, RFX4, RHBDL3, RNASEH2C, RND2, RPS4Y1, SCD5, SCHIP1, SERP2, SHISA4, SLC25A18, SMIM45, SMOX, SNN, SPRN, TMSB4Y, TRAPPC2L, TSC22D4, USP9Y, UTY, VXN, ZFY, ZNF385A
